Relations of Homo sapiens SPTAN1 in MSigDB transcription factor motif sets, through Pathway Commons

SPTAN1 has its expression controlled by AR; ESR1; ESRRA; ETS2; LEF1; MIF; MYOD1; PAX4; REPIN1; RFX1; RORA; SMAD1; SOX5; SP1; TCF3.